Organism: Homo sapiens
Source: ChEA3 tissue library, lung
Content: genes co-expressed with the factor in samples of this tissue

Co-expressed genes (300):
GRHL1, ERBB3, EHF, NCOA1, PRLR, ELAPOR1, PPM1L, DSC2, KDM7A, AQP5, PADI2, OXGR1, TDRD5, PRR27, DSP, CLDN10, MTMR12, VTCN1, PROM1, FDCSP, GLP1R, FOXC1, FAM3D, SPTSSB, CD164,
NPY1R, ROPN1B, SOX10, PPP1R1B, TMEM63A, PRELID3BP4, CLPSL1, KRTAP21-1, BARX2, ELF5, OR7E140P, BCL11A, SLC5A8, NECTIN4, CREB3L4, EPHB3, NDRG2, DTNB, OR7E156P, S100B, CD24, AUTS2, NET1, CALML5, ROPN1,
TET2, SLC5A1, DDR1, TAB2, GABRR1, FMO6P, RP11-276H19.4, GSTA3, MANSC1, RGL2, PDK3, SATB1, ATP6V0A4, BEND7, ARID2, ICOSLG, GLYR1, PRRC2C, HEBP2, SLC37A1, CEACAM1, HOXC12, CRACR2B, CHRM3, PALMD,
CREBBP, OSBPL2, SLC4A11, BNIP3P33, TTYH1, PPP1R1A, SYK, ZPLD1, RNF144B, MAP3K5, KMT2C, BASP1P1, UBN1, OGFRL1, LYN, ARFGEF3, ARFGAP3, PIK3CB, TET3, SOX8, KCNN4, LRRC8B, OR7E149P, KRT33A, PLCH1,
USF3, NCK2, OTX1, REPS1, ERV3-1, KRT23, VANGL2, STK38L, INSR, TRIM33, AFTPH, RP11-437B10.1, GJB6, SFRP1, GRK3, YPEL2, SLC14A1, ITGA9, NIPBL, HIVEP1, ITPR2, TMEM123, RNF38, LMO4, KIAA1217,
SLC12A2, WWP2, ZC3H6, TMEM150C, OR7E110P, KCNS1, TMPRSS13, LCOR, ARHGAP32, ZNRF2, OR7E115P, ZNF33A, MBOAT1, SIRAL2, NCOA6, ALDH9A1, CCDC88C, NPL, C6orf141, PDE9A, LIMK2, WAC, MKRN1, RAP2B, RREB1,
MBTD1, TRIM38, SPPL3, N4BP2L1, JAK2, PLEKHA5, GNG7, FAM117B, EPCAM, FES, ZNF652, ABO, RIOK3, OR2B8, USP6NL, AKAP9, MAST4, PTH2R, GNAS, ODAM, ZNF750, SLC60A1, RP11-1023L17.1, PLEK, CARMIL1,
BTK, TLR5, RP11-274B21.1, LMBRD1, SNN, SEMA4A, NFKBIZ, PABPC1, PSTPIP2, JARID2, CRISPLD1, MELTF, FRMD4B, RNF19B, PIK3AP1, RC3H1, TLR1, STXBP2, SOS1, EP300, MERTK, STK24, NPY5R, ATP1A1, HECA,
DOP1B, TULP4, ALDH3B2, GUCY1A1, ABI1, KCND3, STK40, BLNK, STON1, PRUNE1, DNMT3A, SERTAD4, BRD10, CD9, ABTB1, CMYA5, PERP, MCTP1, RBP7, ZIC1, CES5AP1, STRN, PLXNC1, TSHZ2, CILK1,
KLHL6, PPFIBP2, MACC1, MOB3C, REL, CREBRF, NBPF14, TAOK3, AP000350.8, LHFPL1, STX11, XBP1, CCDC186, HPS4, RUNX1, PABPC1L2B, OR7E155P, MTMR3, ROGDI, PDCD4, OR51Q1, DUSP22, CPAMD8, HELZ, BICDL2,
ZNF679, MARCHF1, IL17RC, GATAD2B, FOXO3, PTAFR, PSME4, ADIPOR1, MMP20, AMOT, LILRB4, DAPP1, TSPAN33, MARCHF8, MUC4, MFSD6L, KMT2E, PRSS8, SH3BGRL2, ZNF117, ADAM28, VDR, TTC39B, ZCCHC2, KANK1,
CSN2, TLX1, MINDY1, F11R, LRRC37A16P, CLMN, GGT6, STON2, MTRNR2L11, TBXAS1, SVOPL, ANK3, ITGAX, BAZ2B, VSIG10L, BANK1, MCF2L, PATJ, PRKCD, CLDN8, GK, AC254560.1, ELF1, PLEKHB1, GRTP1

Transcription factor: ETV6 (ETS variant transcription factor 6)
